# lysosomal lumen acidification

Organism: Arabidopsis thaliana
Source: Gene Ontology annotations
Aspect: biological process
Evidence codes: IBA biological aspect of ancestor

Any process that reduces the pH of the lysosomal lumen, corresponding to an increase in hydrogen ion concentration.

Genes annotated directly (1):
- AT3G42050 (vacuolar ATP synthase subunit H family protein): involved in, IBA

Identifier: GO:0007042
Synonyms: lysosome pH reduction
Parent terms: is a vacuolar acidification
